CYP1B1-AS1 (Homo sapiens): relations recorded in MSigDB transcription factor motif sets

CYP1B1-AS1 has its expression controlled by PTF1A; SPI1.